Organism: Drosophila melanogaster
Source: Alliance of Genome Resources curated wild-type expression

Genes expressed here (1):
- Trhn (Tryptophan hydroxylase neuronal): (adult stage, in situ reporter) PMID:27618265

Structure: adult ALlv1 lineage neuron
Any neuron (FBbt:00005106) that is part of some adult (FBbt:00003004) and develops from some neuroblast BAlp4 (FBbt:00050038).
Identifier: FBbt:00050040
Synonyms: adult ALlv1 lineage neuron; adult BAlp4 lineage neuron
Parent terms: is a BAlp4 lineage neuron; is a adult CNS neuron; part of adult ALlv1 lineage clone
